acute promyelocytic leukemia
Rattus norvegicus, Alliance of Genome Resources disease annotations

An acute myeloid leukemia characterized by accumulation of promyelocytes in the bone marrow and by a translocation between chromosomes 15 and 17.

Identifier: DOID:0060318
Synonyms: acute myeloblastic leukaemia type 3; acute myeloblastic leukemia type 3; acute myeloid leukaemia M3; acute myeloid leukemia, M3; acute promyelocytic leukaemia; acute promyelocytic leukemias
Parent terms: is a acute myeloid leukemia
Evidence codes: IEA electronic annotation

Associated genes (18):
- Cdkn2b (cyclin-dependent kinase inhibitor 2B): implicated via orthology, IEA based on CDKN2B (Hsa)
- F3 (coagulation factor III, tissue factor): marker via orthology, IEA based on F3 (Hsa)
- Gstt1 (glutathione S-transferase theta 1): implicated via orthology, IEA based on GSTT1 (Hsa)
- Kmt2e (lysine methyltransferase 2E): marker via orthology, IEA based on KMT2E (Hsa)
- Meis1 (Meis homeobox 1): implicated via orthology, IEA based on CUP9 (Sce)
- Meis2 (Meis homeobox 2): implicated via orthology, IEA based on CUP9 (Sce)
- Meis3 (Meis homeobox 3): implicated via orthology, IEA based on CUP9 (Sce)
- Myc (MYC proto-oncogene, bHLH transcription factor): marker via orthology, IEA based on MYC (Hsa) | implicated via orthology, IEA based on MYC (Hsa)
- Ncam1 (neural cell adhesion molecule 1): marker via orthology, IEA based on NCAM1 (Hsa)
- Plat (plasminogen activator, tissue type): marker via orthology, IEA based on PLAT (Hsa)
- Pml (PML nuclear body scaffold): implicated via orthology, IEA based on PML (Hsa)
- Pramef12 (PRAME family member 12): marker via orthology, IEA based on PRAME (Hsa)
- Pramex1 (PRAME like, X-linked 1): marker via orthology, IEA based on PRAME (Hsa)
- Rara (retinoic acid receptor, alpha): implicated via orthology, IEA based on RARA (Hsa)
- Senp7 (SUMO specific peptidase 7): implicated via orthology, IEA based on ULP2 (Sce)
- Tgif1 (TGFB-induced factor homeobox 1): implicated via orthology, IEA based on CUP9 (Sce)
- Tgif2 (TGFB-induced factor homeobox 2): implicated via orthology, IEA based on CUP9 (Sce)
- Zbtb16 (zinc finger and BTB domain containing 16): implicated via orthology, IEA based on ZBTB16 (Hsa)
